GO term: lateral plasma membrane
Species: Drosophila melanogaster
Database: Gene Ontology annotations
Description: The portion of the plasma membrane at the lateral side of the cell. In epithelial cells, lateral plasma membranes are on the sides of cells which lie at the interface of adjacent cells.
Identifier: GO:0016328
Parent terms: is a cellular anatomical structure; part of plasma membrane
Aspect: cellular component
Evidence codes: EXP inferred from experiment; HDA high-throughput direct assay; IBA biological aspect of ancestor; IDA direct assay; IEA electronic annotation

Genes annotated directly (28):
- alpha-Spec (alpha Spectrin): located in, IDA PMID:25826608; IEA
- bark (bark beetle): located in, IDA PMID:32857972
- beta-Spec (beta Spectrin): located in, IDA PMID:18287096; IDA PMID:19672952; IEA
- CG42748 (uncharacterized protein): located in, HDA PMID:25294944
- dlg1 (discs large 1): located in, IDA PMID:18501681; HDA PMID:25294944
- Gli (Gliotactin): located in, IDA PMID:32857972
- hts (hu li tai shao): located in, HDA PMID:25294944
- if (inflated): located in, IEA
- Inx2 (Innexin 2): located in, IEA
- Inx3 (Innexin 3): located in, IDA PMID:19038051; IEA
- M6 (M6): located in, IDA PMID:32857972
- Mcr (Macroglobulin complement-related): located in, IDA PMID:24496626
- mew (multiple edematous wings): located in, IDA PMID:19035354; IEA
- mys (myospheroid): located in, IDA PMID:19035354; IEA
- N (Notch): located in, EXP PMID:9012507; IEA
- Nrg (Neuroglian): located in, IDA PMID:37508432
- Oatp33Eb (Organic anion transporting polypeptide 33Eb): is active in, IDA PMID:15347816
- Pak (p21-activated kinase): located in, IDA PMID:20501591
- Pis (Phosphatidylinositol synthase): located in, EXP PMID:24828534; IEA
- Rab10 (Rab10): located in, IDA PMID:27404358
- Rho1 (Rho1): located in, EXP PMID:24535826; IEA
- RhoGEF2 (Rho guanine nucleotide exchange factor 2): located in, IDA PMID:15699213
- scb (scab): located in, IEA
- scrib (scribble): located in, IDA PMID:10884224
- Sema5c (Semaphorin 5c): located in, EXP PMID:30827914; IEA
- Tbcd (Tubulin-binding cofactor D): is active in, IBA
- vari (varicose): located in, IDA PMID:18847477
- wun (wunen): located in, IDA PMID:37508432
